Organism: Homo sapiens
Source: miEAA, NPInter mature

microRNAs (7):
hsa-miR-125a-3p, hsa-miR-125b-5p, hsa-miR-193b-3p, hsa-miR-328-3p, hsa-miR-331-3p, hsa-miR-346, hsa-miR-4319

microRNA set: HLA-DMB
